# PD232573

Organism: Homo sapiens
Source: Probes & Drugs

Targets (6):
- RORC (RAR related orphan receptor C): biochemical pActivity 4.8
- GAA (alpha glucosidase): biochemical pActivity 5.1
- PTPN11 (protein tyrosine phosphatase non-receptor type 11): biochemical pActivity 5.3
- FFP: biochemical pActivity 4.5
- FTL (ferritin light chain): biochemical pActivity 6.1
- AMPC: biochemical pActivity 4.65
